Organism: Danio rerio
Source: ZFIN single-gene phenotypes, by affected structure or process
Aspect: zebrafish anatomy

Genes whose perturbation gives this phenotype (2):
- slc7a6os (solute carrier family 7 member 6 opposite strand): (absent) AB + MO1-slc7a6os ZDB-PUB-150325-2
- cntn2 (contactin 2): (decreased amount) cntn2<zou20/zou20> ZDB-PUB-180520-6; (absent) cntn2<zou20/zou20> ZDB-PUB-180520-6

Further genes annotated to more specific terms (2):
- foxi1 (forkhead box i1)
- cdh6 (cadherin 6)

Phenotype: anterior lateral line ganglion
The anterior lateral line ganglia develops from cranial ectodermal placodes and contain sensory neurons that innervate the anterior lateral line system.
Identifier: ZFA:0001391
Synonyms: anterior lateral line ganglia
Parent terms: is a lateral line ganglion
Child terms with annotated genes: dorsal anterior lateral line ganglion (1); ventral anterior lateral line ganglion (1)
